Disease: holoprosencephaly 4
Species: Rattus norvegicus
Database: Rat Genome Database disease ontology annotations
Description: A holoprosencephaly that has material basis in heterozygous mutation in the TGIF gene on chromosome 18p11.
Identifier: DOID:0110880
Synonyms: HPE4
Parent terms: is a autosomal dominant disease; is a holoprosencephaly
Evidence codes: ISO sequence orthology

Genes annotated directly (1):
- Tgif1 (TGFB-induced factor homeobox 1): ISO from CTD; ISO from OMIM; ISO from ClinVar PMID:10835638
